Disease: Writer's Cramp
Species: Homo sapiens
Database: DisGeNET, curated associations
UMLS: C4316810
Class: Disease or Syndrome

Associated genes (7):
- TOR1A (torsin family 1 member A): score 0.50; CTD; 1 papers
- THAP1 (THAP domain containing 1): score 0.40; CTD; 1 papers
- PRKRA (protein activator of interferon induced protein kinase EIF2AK2): score 0.31; CTD; 1 papers
- GLRA1 (glycine receptor alpha 1): score 0.30; CTD; 1 papers
- GNAL (G protein subunit alpha L): score 0.30; CTD; 1 papers
- ALDH5A1 (aldehyde dehydrogenase 5 family member A1): score 0.30; CTD; 1 papers
- KMT2B (lysine methyltransferase 2B): score 0.30; CTD; 0 papers
